# pyrogallol

Organism: Homo sapiens
Source: DSigDB
Evidence: ChEMBL activity

Targets (10):
- APEX1 (apurinic/apyrimidinic endodeoxyribonuclease 1): Potency 1258.9 nM
- HSD17B10 (hydroxysteroid 17-beta dehydrogenase 10): Potency 631.0 nM
- ALDH1A1 (aldehyde dehydrogenase 1 family member A1): Potency 1498.9 nM
- EHMT2 (euchromatic histone lysine methyltransferase 2): Potency 3548.1 nM
- CBFB (core-binding factor subunit beta): Potency 3965.0 nM
- ALB (albumin)
- HPGD (15-hydroxyprostaglandin dehydrogenase): Potency 10000.0 nM
- ALOX15 (arachidonate 15-lipoxygenase): Potency 12589.3 nM
- RUNX1 (RUNX family transcription factor 1): Potency 3965.0 nM
- RECQL (RecQ like helicase): Potency 6309.6 nM
